MP_DECREASED_CINGULATE_CORTEX_SIZE
Mus musculus, MSigDB 2026.2.Mm, Mammalian Phenotype Ontology

reduced size of the thick belt of cortex encircling the corpus callosum that responsible for producing emotional responses to physical sensations of pain and for cognitive control

Exact source: MP:0012474

Members (7):
Kctd13, Maz, Trappc9, Eml1, Ppp4c, Tlcd3b, Mvp
